GO0006820 anion transport
Mus musculus, miEAA, miRWalk GO mature

microRNAs (11):
- mmu-let-7b-5p
- mmu-miR-15a-5p
- mmu-miR-181a-5p
- mmu-miR-190a-5p
- mmu-miR-24-3p
- mmu-miR-26a-5p
- mmu-miR-297a-5p
- mmu-miR-324-3p
- mmu-miR-541-5p
- mmu-miR-758-3p
- mmu-miR-7b-5p
